microRNA set: negative regulation of hydrogen peroxide-induced neuron death (GO:1903208)
Species: Mus musculus
Database: miEAA, GO Annotations indirect mature

microRNAs (3):
mmu-let-7e-5p mmu-miR-27a-3p mmu-miR-466l-3p
